# regulation of translation in response to stress

Organism: Rattus norvegicus
Source: Gene Ontology annotations
Aspect: biological process
Evidence codes: IEA electronic annotation; ISO sequence orthology; ISS sequence or structural similarity

Modulation of the frequency, rate or extent of translation as a result of a stimulus indicating the organism is under stress. The stress is usually, but not necessarily, exogenous (e.g. temperature, humidity, ionizing radiation).

Genes annotated directly (1):
- Krt13 (keratin 13): involved in, ISS; IEA; ISO

Further genes annotated to more specific terms (17):
Slc35a4, Sesn2, Impact, Rbm4, Nck2, Eif2ak3, Eif4g1, Eif2s1, Ddx3x, Map3k20, Ang, Ppp1r15a, Nck1, Dnajc3, Pml, Eif2ak4, Prkch

Identifier: GO:0043555
Synonyms: translational stress response
Parent terms: is a regulation of translation; part of cellular response to stress
Child terms with annotated genes: negative regulation of translation in response to stress (7); positive regulation of translation in response to stress (8); regulation of translation in response to endoplasmic reticulum stress (10); regulation of translational initiation in response to stress (9); regulation of cytoplasmic translation in response to stress (2)
